Organism: Homo sapiens
Source: Harmonizome dataset CORUM Protein Complexes
Set type: protein complex
Association: protein-protein complex associations from curated complexes
Measurement: association by literature curation

Genes (13):
NDUFA1, NDUFA10, NDUFC1, NDUFA9, MT-ND2, MT-ND4L, MT-ND1, MT-ND6, NDUFA6, MT-ND3, NDUFA3, NDUFS5, NDUFA8

Gene list: Respiratory chain complex I (gamma subunit) mitochondrial
Link: http://mips.helmholtz-muenchen.de/genre/proj/corum/complexdetails.html?id=2919
